Set: cellular nitrogen compound catabolic process
Species: Homo sapiens
Database: Harmonizome dataset GO Biological Process Annotations 2015
Description: The chemical reactions and pathways resulting in the breakdown of organic and inorganic nitrogenous compounds. (Gene Ontology, GO_0044270)
Link: http://amigo.geneontology.org/amigo/term/GO:0044270
Set type: biological process

Genes (430):
XRN1, NT5M, DPYSL5, RPSA, RPL29, RPL32, EXOG, RPS4Y1, DPYSL4, UGT1A4, ERCC2, CRMP1, RNASE3, RPL21, DFFB, OAS2, GSPT1, UPP2, CASP3, APOBEC2, SMG1, PARN, RPS20, UBA52, ITPA,
FBH1, LSM2, RPL15, UBE2V2, RAD52, APOBEC3H, OGG1, CNOT3, RNASEH1, ZFP36, EIF4E, TENT4B, UROC1, EXOSC7, URAD, RPL23A, RPS29, TUT7, CNOT1, SAMHD1, PABPC4, AGO1, ERCC1, LIG1, HMOX1,
DPYS, ZRANB3, RPS13, ERI1, ENTPD2, DNASE2, HPRT1, ASPDH, GTF2H3, EIF4A3, ALKBH1, RPS9, PDE4A, POP1, SUPV3L1, DDB1, PAN3, RPL4, RPL36, RAD9A, SETMAR, MEIOB, RPS11, AGXT2, MGAT1,
EXOSC3, FAN1, RPL34, AIFM1, AHCY, ADA, RAD23B, PDE7B, RNASEH2A, ETF1, UPB1, FOXL2, DPYSL2, RPL3L, CSDE1, ACMSD, ENPP3, ENTPD3, NEIL3, NCBP1, CNOT10, DIS3L2, NT5C, GPX1, RPL5,
DCLRE1A, UNG, NUDT9, NEIL2, LSM4, RPL13A, TATDN2, RPLP2, NOCT, UPF3B, EXOSC6, NT5C1A, MLYCD, HMOX2, EIF4B, RPL37, DCPS, PDE1B, TATDN1, RAD1, RPL3, AMDHD1, GTF2H1, RPL22, RPS6,
RPL18A, RPS14, RPL37A, ENDOV, CASC3, ENPP4, XPC, ZFP36L2, RPL39, TREX2, MTPAP, NUDT18, DPEP1, EXOSC1, ADA2, GTF2H4, PDE1A, DERA, POLD1, RPL7, APEX1, CYP2D6, RPL36A, RPL27A, ISG20,
EDC3, RNPS1, DNASE1L3, MNAT1, NANOS2, RPLP0, XRCC3, GEN1, TENT2, MAGOH, RPL26, MPST, PDE8B, EXOSC10, HDC, RPL28, XRN2, ENDOG, RPS19, TYMP, IDO2, EIF3E, DHX34, UPF1, PNPT1,
PAN2, SMG8, H1-0, CNOT8, PRTFDC1, NT5E, TREX1, ERCC4, CNOT7, RPL23, RPL9, EXOSC2, RC3H1, RPS23, RNASE2, RPL12, RPL38, PNP, RPL13, RPA1, APOBEC3G, CDK7, AICDA, RPL41, LSM7,
ERN2, KYAT1, DDX6, DCLRE1C, TATDN3, LIN28A, PELO, DNASE1, LSM1, CYP3A4, NT5C2, TUT1, BHMT, DPYD, THRAP3, GSPT2, KYNU, GALT, ZHX2, CNOT6, SLX4, CNOT11, RPS4X, PYM1, CNOT6L,
ENTPD4, PDE4D, ZFP36L1, HMGB1, RNH1, RPS3, UPF2, CYCS, CECR2, UBE2N, BLM, RPS21, BLVRB, RBM8A, CNOT2, HMGA2, AADAT, NUDT5, APTX, DCP1A, KPNA1, ERN1, KYAT3, EXOSC9, CNOT4,
DNASE2B, RPL30, POLR2G, TUT4, CNOT9, RPS15, DICER1, ALDH6A1, TST, FEN1, RPS15A, PPP2R1A, RPL7A, NUDT3, POR, RPL6, EXOSC8, MGME1, ABCE1, CNP, RNASE6, NUDT7, LSM3, EXOSC5, RPS18,
LIN28B, DCP2, KMO, RPL35A, FTCD, EXO5, RPS3A, PNRC2, APEX2, DNPH1, UPP1, PDE3B, TET2, PATL1, POLR2D, RPL26L1, MRE11, APOBEC3F, RPLP1, PABPC1, DROSHA, RAD50, DFFA, DXO, RPS25,
DMGDH, IDO1, CCNH, HMGB2, NTHL1, PDE4C, RPL11, RPS12, MUS81, ATM, AFMID, PDE7A, ERCC3, RPS28, KPNB1, RPL27, RPS24, SMG6, PNKP, AGO3, KHSRP, RPS10, RNASEH2B, NUDT12, EXOSC4,
DCTPP1, PPP1R8, MBD4, NEIL1, PPP2CA, RPL10, SMG5, RAD51C, PDE10A, SPO11, APLF, RPL35, MLH1, PDE2A, RPL24, DUT, RNASEH2C, SMUG1, RPL14, CAT, EDC4, CYP3A5, RPS8, APOBEC3C, ENTPD1,
EIF4G1, CNOT12, RNASET2, DNASE1L1, GDA, AMPD3, AMBP, TDG, MAPDA, ALLC, PAIP1, LSM6, DPYSL3, ALDH1L1, DDB2, ACADL, XDH, RPS17, MUTYH, PDE8A, RPL10A, NME1, RPL19, HAAO, DIS3,
XPA, NCBP2, LSM5, MTAP, RPL31, NUDT1, RPL18, DNA2, EXO1, PDE5A, RPS16, UPF3A, SMG9, PDXP, AGO4, NBAS, RPL8, HAL, DNASE1L2, TDO2, HNRNPD, BLVRA, RPS2, RPA2, ALDH1L2,
RPA3, SMG7, CDA, ERCC5, MPG, RPS27, NT5C3A, EIF4A1, CTIF, SMARCAD1, APOBEC1, DIS3L, QPRT, UGT1A1, DEDD2, ZPR1, PDE3A, EIF4A2, RPS27A, ENPP1, PPP2R2A, RPS7, RBBP8, DCP1B, NUDT15,
PDE4B, HINT1, NUDT16, PDE11A, RPS5
